Organism: Drosophila melanogaster
Source: Alliance of Genome Resources curated wild-type expression

Genes expressed here (1):
- vvl (ventral veins lacking): (larval stage, immunohistochemistry) PMID:23783517

Structure: transmedullary neuron Tm3Y
Transmedullary neuron that terminates in lobula layer 4 with bleb-like terminal arborizations. It has fine arborizations in medulla layers M1, M4, and M5, and has bleb-type arborization in medulla layers M1, M4, M9 and M10. It differs from the transmedullary neuron Tm3 or TmY3 in that an individual of a retinotopic set may or may not form branches in the lobula plate.
Identifier: FBbt:00003830
Synonyms: Tm3Y
Parent terms: is a transmedullary Y neuron
